Pichinde mammarenavirus N protein
Homo sapiens, Enrichr library Virus-Host PPI P-HIPSTer 2020

Set type: human proteins that interact, or are predicted to interact, with a virus or viral protein
Resource: http://phipster.org/

Genes (28):
ACBD4, ATM, BRCA1, CCNT1, CDK2, CDK9, CTNNB1, EP300, GRB2, HSPA4, MAPK3, MSN, PIK3R1, PLCB2, PSME3, SFN, SRC, STAT1, STK25, TRIP10, UBC, VPREB3, YWHAB, YWHAE, YWHAG,
YWHAH, YWHAQ, YWHAZ
